DNA ligase (ATP) activity
Pseudomonas aeruginosa PAO1, Gene Ontology annotations

Catalysis of the reaction: ATP + deoxyribonucleotide(n) + deoxyribonucleotide(m) = AMP + diphosphate + deoxyribonucleotide(n+m).

Identifier: GO:0003910
Parent terms: is a DNA ligase activity
Aspect: molecular function
Evidence codes: IBA biological aspect of ancestor; IDA direct assay; IEA electronic annotation

Genes annotated directly (1):
- PA2138 (multifunctional non-homologous end joining protein LigD): enables, IDA PMID:15520014; IEA; IBA
